Organism: Rattus norvegicus
Source: Gene Ontology annotations
Aspect: molecular function
Evidence codes: IEA electronic annotation

Genes annotated directly (1):
- Tstd1: enables, IEA

GO term: thiosulfate-thiol sulfurtransferase activity
Catalysis of the reaction: thiosulfate + 2 glutathione = glutathione disulfide + hydrogen sulfide + sulfite + 2 H+.
Identifier: GO:0050337
Synonyms: thiosulphate-thiol sulphurtransferase activity
Parent terms: is a sulfurtransferase activity
